pons development
Homo sapiens, miEAA, miRPathDB GO Biological process mature

microRNAs (2):
hsa-miR-196b-5p, hsa-miR-148a-3p
